microRNA set: coronary vein morphogenesis (GO:0003169)
Species: Rattus norvegicus
Database: miEAA, GO Annotations indirect mature

microRNAs (6):
- rno-miR-150-5p
- rno-miR-203a-3p
- rno-miR-29a-3p
- rno-miR-29b-3p
- rno-miR-34a-3p
- rno-miR-34a-5p
